Organism: Homo sapiens
Source: GeneSigDB
Tissue: Prostate
Study organism: Human
Platform: Affymetrix array (custom)
Source paper: PMID 12874026, Table21

Genes (35):
- ADD2 (adducin 2)
- AIFM3 (AIF family member 3)
- CAPZB (capping actin protein of muscle Z-line subunit beta)
- CCDC34 (coiled-coil domain containing 34)
- CSMD1 (CUB and Sushi multiple domains 1)
- DHCR24 (24-dehydrocholesterol reductase)
- DNAH5 (dynein axonemal heavy chain 5)
- EEF1A1 (eukaryotic translation elongation factor 1 alpha 1)
- ERICH1 (glutamate rich 1)
- FFAR2 (free fatty acid receptor 2)
- FSTL1 (follistatin like 1)
- GARNL3 (GTPase activating Rap/RanGAP domain like 3)
- ILKAP (ILK associated serine/threonine phosphatase)
- KCNRG (potassium channel regulator)
- LIPH (lipase H)
- MBOAT2 (membrane bound glycerophospholipid O-acyltransferase 2)
- NAAA (N-acylethanolamine acid amidase)
- OSBPL8 (oxysterol binding protein like 8)
- PAICS (phosphoribosylaminoimidazole carboxylase and phosphoribosylaminoimidazolesuccinocarboxamide synthase)
- PDLIM5 (PDZ and LIM domain 5)
- PTGR1 (prostaglandin reductase 1)
- PTGR3 (prostaglandin reductase 3)
- REPS2 (RALBP1 associated Eps domain containing 2)
- RPL4 (ribosomal protein L4)
- RRN3 (RNA polymerase I transcription factor RRN3)
- SALL4 (spalt like transcription factor 4)
- SEC14L2 (SEC14 like lipid binding 2)
- SERHL2 (serine hydrolase like 2)
- SLC10A7 (solute carrier family 10 member 7)
- SLC39A6 (solute carrier family 39 member 6)
- SOCS2 (suppressor of cytokine signaling 2)
- TRPM8 (transient receptor potential cation channel subfamily M member 8)
- TUSC3 (tumor suppressor candidate 3)
- UAP1 (UDP-N-acetylglucosamine pyrophosphorylase 1)
- YIPF1 (Yip1 domain family member 1)

Signature: Prostate_Henshall03_50genes
Table 2 The first 50 genes  ranked by P  identified by survival analysis to be associated with prostate cancer relapse
